# immunodeficiency 87

Organism: Xenopus tropicalis
Source: Alliance of Genome Resources disease annotations
Evidence codes: IEA electronic annotation

A primary immunodeficiency disease that is characterized by a wide phenotypic variation and severity and that has material basis in homozygous mutation in the DEF6 gene on chromosome 6p21. Affected individuals usually present in infancy or early childhood with increased susceptibility to infections, often Epstein-Barr virus, as well as with lymphadenopathy or autoimmune manifestations, predominantly hemolytic anemia.

Associated genes (1):
- def6 (DEF6, guanine nucleotide exchange factor): implicated via orthology, IEA based on DEF6 (Hsa)

Identifier: DOID:0061057
Synonyms: IMD87; immunodeficiency 87 and autoimmunity
Parent terms: is a autosomal recessive disease; is a T cell deficiency; is a autoimmune disease
